# antigen processing and presentation, exogenous lipid antigen via MHC class Ib

Organism: Rattus norvegicus
Source: Gene Ontology annotations
Aspect: biological process
Evidence codes: IBA biological aspect of ancestor; ISO sequence orthology

The process in which an antigen-presenting cell expresses lipid antigen of exogenous origin in association with an MHC class Ib protein complex on its cell surface. Class Ib here refers to non-classical class I molecules, such as those of the CD1 family.

Genes annotated directly (3):
- Ap3b1 (adaptor related protein complex 3 subunit beta 1): acts upstream of or within, ISO
- Cd1d1 (CD1d1 molecule): acts upstream of or within, ISO | involved in, IBA
- Ap3d1 (adaptor related protein complex 3 subunit delta 1): acts upstream of or within, ISO

Identifier: GO:0048007
Synonyms: antigen presentation, exogenous peptide antigen; exogenous lipid antigen processing and presentation via MHC class Ib
Parent terms: is a antigen processing and presentation of exogenous antigen; is a antigen processing and presentation of lipid antigen via MHC class Ib
